Organism: Danio rerio
Source: Gene Ontology annotations
Aspect: molecular function
Evidence codes: IDA direct assay; IEA electronic annotation; IPI physical interaction; ISS sequence or structural similarity

Genes annotated directly (4):
- casp3b (caspase 3, apoptosis-related cysteine peptidase b): enables, IDA PMID:35670809
- guca1ab.1 (guanylate cyclase activator 1Ab.1): enables, IDA PMID:38662574
- hpda (4-hydroxyphenylpyruvate dioxygenase a): enables, ISS; IEA
- or91a3 (odorant receptor, family 91, subfamily A, member 3): enables, IPI with or91a3 PMID:21124770

Genes annotated directly: enables, ISS (45):
apoa1a, atp5if1a, atp5if1b, axin1, chuk, cisd2, crppa, dnm1l, exd1, gdnfa, golga5, hif1an, inpp5f, mffa, mffb, mfsd1, miga1, miga2, naa60, nr6a1a, nr6a1b, park7, parp1, pld6, prdm9,
qtrt2, rab11fip3, rab11fip4a, rab11fip4b, rabl3, rag1, rbm44, rnf8, sephs1, slc51a, srgap2, stard3, tbx1, tenm3, tenm4, tpi1a, tpi1b, tpma, tyw5, zdhhc3a

Genes annotated directly: enables, IEA (16):
gpd1l zgc:174863 acod1 ern2 jam3b hip1ra jam3a rbpms2a cenpf terf2 nadk2 dst hip1rb terf1 grpel2 tarbp2

GO term: protein homodimerization activity
Binding to an identical protein to form a homodimer.
Identifier: GO:0042803
Parent terms: is a identical protein binding; is a protein dimerization activity
